Organism: Homo sapiens
Source: GenCC gene-disease validity submissions

Genes (1):
- PRPS1 (phosphoribosyl pyrophosphate synthetase 1): supportive (x-linked, Orphanet) PMID:20301734

Disease: mild phosphoribosylpyrophosphate synthetase superactivity
Identifier: MONDO:0018463
